negative regulation of retinal ganglion cell axon guidance
Macaca mulatta, Gene Ontology annotations

Any process that decreases the frequency, rate, or extent of retinal ganglion cell axon guidance, the process in which the migration of an axon growth cone of a retinal ganglion cell (RGC) is directed to its target in the brain in response to a combination of attractive and repulsive cues.

Identifier: GO:0090260
Parent terms: is a regulation of retinal ganglion cell axon guidance; is a negative regulation of axon guidance
Regulates: negatively regulates retinal ganglion cell axon guidance
Aspect: biological process
Evidence codes: IEA electronic annotation

Genes annotated directly (1):
- SLIT2 (slit guidance ligand 2): involved in, IEA
